CARF (calcium responsive transcription factor)
Homo sapiens, ChEA3 tissue library, skin

Content: genes co-expressed with the factor in samples of this tissue

Co-expressed genes (300):
ZFP14, ZC3H6, SENP7, SPATA6L, L3MBTL4, ZMAT1, N4BP2L2, FAM221A, ZNF154, ARID1B, KMT2E, ATF7IP2, ALG13, AK9, CCL28, CCDC30, XRN1, ATAD2B, MPIG6B, TOGARAM2, EFCAB6, FAM204A, ZBTB25, LRIG2, ZNF431,
RP11-504P24.3, MBD5, C2orf81, ZNF345, N4BP2L1, FAM227A, ZC3H8, COL28A1, CACNB4, TMEM106B, SMIM14, ZC2HC1A, BMS1P1, AK7, CLK4, PDE6A, LHFPL5, RPS6KA5, KLRK1, CENPC, DMAC2L, SPAG16, GABPB2, VPS36, ZNF292,
RNF125, NFIA, ABHD18, PCMTD2, HYCC2, RABGAP1L, SLC16A10, CARD8, UVSSA, RNPC3, ARID4B, BKGD, ACSM2A, KIF6, LAIR1, PCMTD1, SCAI, SLC35A3, KLF8, LYRM7, ZNF529, SMARCA2, AMY2B, ZNF506, ZNF382,
KANSL1L, PHC3, MACROD2, CEP126, POU5F2, IQANK1, ZNF626, RHEX, HOOK3, SERPINA10, GLB1L3, GALR1, ZKSCAN3, MTHFD2L, CTD-2554C21.2, ATRX, BAZ2B, FBXW7, ZNF273, SLC71A3P, BBIP1, MANSC1, TRIM73, IRAK1BP1, PPP5D1P,
SLC60A1, MAP3K1, ZNF280D, UBN2, HNRNPH1, TMEM168, SPATA17, TCF4, ZNF442, TULP4, SAG, MYLIP, FAM153B, RP5-1000K24.2, TEX9, TBCK, GCSAML, RSBN1L, EVI5, ZNF677, ETFBKMT, SHE, FRRS1L, BORCS7, CFAP70,
RP11-307A17.2, CDC42SE2, HACE1, SLC47A1, TM2D1, TNFRSF19, PSMG4, RCOR3, ZNF772, ASPA, AKAP5, PLEKHH2, ZNF548, AGO3, PLEKHA1, ANGEL2, CEP43, GLCCI1, KCTD18, SGSM1, YAF2, ADH4, CA13, ACADL, ZDHHC21,
UNC13C, EYS, ZC3H12B, ZNF713, GAN, ZNF599, POLR1HASP, UBE2B, MRTFB, PCDHGA8, SHPRH, SLC25A16, FFAR4, EFHC1, TPTE2P2, CNTNAP3B, RABL2A, BMP3, ZDHHC17, PTGR2, PTCHD1, EPPIN, ATG14, ZNF430, C1orf56,
SOX6, CATSPERG, SRGAP2C, RC3H1, FAM135A, AADACL2, BTNL9, LY75, SCN7A, TRA2A, MARCHF1, ZNF844, ARID4A, RAB21, INO80D, SSTR2, TBL1XR1, SLC60A2, ZNF224, TMC2, PIAS2, MCF2L2, GSTA4, ACSM2B, EIF4E,
CEP44, CLK1, TFDP2, ZNF383, NHLRC3, TVP23C, SLC14A2, RABL2B, EFCAB3, YPEL2, CACNB2, MAF, CCDC198, RHOXF2, HSD17B13, ANKRD12, USP8, EPS15, SAR1B, ABCA9, CFAP68, SANBR, NHLRC2, RUFY2, KLB,
IYD, NEBL, TTC16, ABCA5, ZNF829, TNRC6B, TMEM116, TMEM213, CLEC7A, ATP7A, OLA1P3, SMIM8, PIGB, CTC-281F24.3, SLC36A2, NACA4P, TMEM65, ACTR3C, MBTD1, ZNG1F, BCL11A, ZNF891, SH3BP2, NDUFA5, REST,
CA1, FBXO3, H3-3B, FGD2, RFFL, KIR3DX1, APPBP2, MYT1L, RFX3, NFIB, ZNF662, ARGLU1, ZNF675, USP32P1, HIPK1, NPFFR1, RP11-484L7.2, RP11-568K15.1, LINC02210, PLEKHD1, TCAF2, MCM9, HCAR1, RP11-290L7.5, TFAP2C,
CRLF3, MYLK4, LINC02898, PDCD4, MAP4K5, AP4S1, SLC16A7, TMEM67, RYR3, PGGT1B, FAM76B, ALPK1, STXBP3, CTCFL, DELEC1, PKD1L2, TMBIM4, ZKSCAN1, SLC1A6, SLC15A1, NCMAP, PCF11, CLNK, PTBP2, MAP3K2
